Set: GOMF_HISTONE_H3K9_METHYLTRANSFERASE_ACTIVITY
Species: Mus musculus
Database: MSigDB 2026.2.Mm, GO molecular function
Description: histone H3K9 methyltransferase activity
Exact source: GO:0046974

Members (13):
Setd5, Ehmt1, Setdb1, Ash1l, Prdm9, Ehmt2, Suv39h2, Suv39h1, Prdm16, Setdb2, Prdm8, Mecom, Prdm2
